cellular response to cAMP
Caenorhabditis elegans, Gene Ontology annotations

Any process that results in a change in state or activity of a cell (in terms of movement, secretion, enzyme production, gene expression, etc.) as a result of a cAMP (cyclic AMP, adenosine 3',5'-cyclophosphate) stimulus.

Identifier: GO:0071320
Synonyms: cellular response to 3',5' cAMP; cellular response to 3',5'-cAMP; cellular response to adenosine 3',5'-cyclophosphate; cellular response to cyclic AMP
Parent terms: is a response to cAMP; is a cellular response to nitrogen compound; is a cellular response to oxygen-containing compound
Aspect: biological process
Evidence codes: IBA biological aspect of ancestor

Genes annotated directly (3):
- crtc-1 (CREB-regulated transcription coactivator 1 homolog): involved in, IBA
- rap-1 (Ras-related protein Rap-1): involved in, IBA
- ZK669.5 (GTP-binding protein Rheb;GTP-binding protein Rhes): involved in, IBA
